Organism: Homo sapiens
Source: Harmonizome dataset CCLE Cell Line Proteomics
Set type: cell line
Association: gene-cell line associations by differential expression of genes across cell lines
Measurement: protein expression by mass spectrometry

Genes (337):
SELENOM, MRPL33, GOLGA7, LYRM4, UBR1, AMPH, DENND4A, UTP6, ITPKB, GNL1, ALG12, CBLB, YBX3, SRPK1, SACK1F, FPGT, GTF2B, CDH4, GDAP1, SPTLC2, MTMR10, HECA, POGLUT3, METTL3, NARS2,
TNFAIP8, ELF4, KCTD3, INIP, IFT74, MED20, PSME3IP1, CLYBL, DCP2, USF1, POLR1E, ZBTB48, BPTF, ERLIN2, XPO6, NID2, PLEK, HNRNPM, CXorf38, AFDN, TTLL12, DNAH9, PRDM16, CHPF, GNPTG,
NPM1, SLC30A5, DUSP11, ARK2N, TRAPPC4, APOBEC3C, NUP43, THEM4, CLTC, EXOC7, HK3, ATXN2L, NOP10, PHF23, RNF213, HLA-B, ASNS, AGGF1, BET1, ZNF219, PSMA3, KCNK1, ERP29, CFAP298, VEZF1,
HYOU1, RNF20, RBBP6, PICALM, LGALS3, MIER3, INTS15, DAZAP1, SLC39A14, CSTA, NBR1, SLC12A4, MAPT, KIAA1671, RPL17, TRIM21, TMEM181, TXN, TNPO3, CPSF7, TMEM186, FASTKD3, RANBP3, TMEM131L, IFRD1,
SNX6, AP2A2, REEP4, ITPRID2, NDUFB3, TAF8, EXO1, ZSWIM9, NDUFV2, TUBG1, CPNE7, SNX15, HLA-A, RCAN3, NHSL3, POLR3B, STXBP1, RAPGEF1, CGN, OPA1, MPDU1, CENPM, ZC2HC1A, MLLT1, GPCPD1,
RNF146, RBM23, NUDT4, GAB1, ARL6IP6, TLR3, COL1A2, DRG2, PHF21A, NUCLEOLIN, ZNF148, AAAS, TMEM102, BABAM2, MTCO2P12, TEPSIN, PALM3, RBM12, MAP3K20, DIP2B, PPP1R11, HSPA9, SETDB1, CLN8, ZNF639,
CLASP2, QDPR, ZFYVE16, MCUR1, PHF14, STK38L, TRPM4, MT2A, TIMCC, FNBP4, SYTL4, PPM1F, PGAM5, TTI1, AP3B1, LIAT1, AP3S2, PFN1, TFEB, UPF3A, CST3, ARID1B, ELP2, MED6, MICA,
TCP1, PIBF1, DOCK10, WDR87, LPXN, MTNAP1, LAMP1, CENATAC, CCDC134, SMC2, SMARCC2, MMP2, CCT7, SNRPB, ANKRD52, STAMBPL1, SYNJ2BP, DNM2, MPST, VTN, DIS3L2, NTPCR, DAD1, ACIN1, MCM10,
KCTD13, SKA3, TRIT1, UBOX5, FAM185A, PRMT6, ZNF655, EYA3, EIF4G2, SELENBP1, DPCD, PRPF38A, OSTM1, STEEP1, WAS, TM9SF4, APAF1, UBL7, CD320, PCGF2, HSD17B2, IFIH1, IVD, CD99L2, DNAJA1,
TAF5, STX7, LRRC40, BAG3, GRB2, TDP1, DCAF13, TCEA1, STING1, UBXN1, SLC9A6, CEP57, PUS7, NKIRAS2, EEA1, CCNT2, C2CD2, WDR46, CCAR2, TRMT5, SLC35E1, CREBBP, HMOX2, CDCA3, PDPR,
DKK3, CETN3, RNGTT, C12orf57, ACADS, CNTN1, PSMD5, GDE1, FBXO22, RXRA, AATF, MAP4K4, MGAM, CCDC77, ZGPAT, CPSF6, EMG1, IFT122, MKRN2, EIF2AK2, TYW1, SLC25A21, ATP7A, TBC1D2B, SYNGR2,
SYTL2, FTSJ3, MTCL1, KIFC3, LRP4, CROT, OGA, LAMTOR5, PXMP4, MLLT10, SPPL2A, DSE, PSMD4, SNX13, DOCK7, HOOK1, CD2BP2, PPFIBP1, RFC3, ODR4, MTX1, PABPC4, RPL36AL, LRCH1, MRPL45,
HSPBP1, GGT7, COX16, CUL1, MRPL41, RAB19, CSTF3, KDM6B, PPRC1, BICD1, GMDS, SNX19, CXCR4, ERCC2, MTERF3, PABPC1, ZNF512, FKBP2, NDOR1, CHCHD6, MED15, FMNL3, AIMP1, MAP3K2, SLC43A2,
CCDC120, ZNF335, LDLR, PSMC3, ABHD12, PEDS1, CDK7, S100A4, RFX1, FURIN, SLC25A15, MBOAT1

Set: NCIH2291_LUNG
Lung Adenocarcinoma cell line (Cancer Cell Line Encyclopedia)
Link: https://depmap.org/portal/cell_line/NCIH2291_LUNG
